Organism: Homo sapiens
Source: Harmonizome dataset Klijn et al., Nat. Biotechnol., 2015 Cell Line Gene Expression Profiles
Set type: cell line
Association: gene-cell line associations by differential expression of gene across cell lines
Measurement: gene expression by RNA-seq

High expression (622):
TIAM1, KTN1, CTSV, KTN1-AS1, CSNK1G1, DST, GEMIN5, CHST7, STAT3, HUWE1, TAF2, NCAPD2, LINC01963, AAGAB, KPNB1, NUDCD1, ERCC6L, RMC1, ELK1, ZNF609, DHX29, KIF23, AMN1, HAS3, PDGFC,
EPN2, WNK1, PRKACB, ADGRG6, ENY2, SLC4A7, UBQLN2, IPO7, ERC1, NAA15, GNL3L, HDAC8, NTN1, FANCM, RAD51L3-RFFL, PSMD1, MKI67, C6orf52, CBL, TRIP12, EIF5B, VCF2, APOO, SCD5, CCDC77,
KLHL5, MTBP, GLI1, HSPA4, PRPF8, ZNF436, TATDN1, MAP4K5, CCNB2, QSER1, ZNF674-AS1, GABPA, TAOK1, PDCL3, SEMA3A, APEX2, RFFL, FERRY3, ZWILCH, MAP2, DSCC1, AHNAK2, ULK2, CCT6A, ERCC6L2,
FMNL2, IRF2BPL, TIPIN, SETX, STRN3, LAG3, MACF1, ABI2, TFPI, USP5, MCM3AP, ETF1, SPECC1, RBM3, GSPT2, GSN, RHNO1, MTFMT, EID3, MMS22L, UPF3B, WASHC5, DOCK1, BRCA1, UPP1,
EIF4G3, KIF11, MCM3AP-AS1, PADI2, CLASP1, LCA5, MALSU1, BCL3, PTCH1, CDK12, RASGRF2, ARIH1, ZFP69B, MAPK1IP1L, SLC35F2, KCND1, DDX46, SGO2, EGR1, BAG3, PYGL, NUP35, PRPF4, WBP11, LOC100507346,
RNF135, MGC27345, SMAD3, RNF111, LOC100506286, SCG2, USP27X, WLS, ARRB1, AKAP10, DRG2, LINC00641, KRR1, DPYD, FKBP3, PRRC2B, RAD21, BCCIP, FANCC, TMEM131L, LOC100507424, UTP15, NOL11, STK17A, SMKR1,
CHD8, KPNA2, SUV39H1, FAM222B, CAST, XRCC5, DENND5B, STEAP3, NF1, KLHL15, SKIDA1, ISYNA1, MGARP, NUP188, WDHD1, CCNB1, SLC9A7, YLPM1, C3orf49, SEC23IP, PRMT2, CDC27, RAD50, LOC100506504, LOC401052,
NR2F1, CLSPN, SON, PPP6C, GART, TULP3, APC2, MRPL51, TSR2, VTA1, SLC2A12, EMC3-AS1, IPO8, TAF9B, CETN3, PROX2, ZNF674, CHAF1B, OAZ2, NECAP1, MFAP3L, CENPF, FANCB, SPAG5, RAD51D,
FTO-IT1, CENPI, EBAG9, SLF2, TNPO3, TOP2A, LARP1, TUBG1, FOCAD, LOC100129550, CEP55, SNRNP40, HIP1, KIF4A, ABL1, GID4, AP2B1, RBM27, TBC1D8, FOXM1, NF2, FGD1, FAM120C, NUDCD2, BTRC,
ZFHX2, INTS2, ZNF18, MED1, AKAP12, DNAJC7, TADA2A, KRABD4, CHD5, CTSC, SMS, DDX47, LCTL, WWTR1, GAS2L1, IWS1, PGM2L1, SIRT1, ENC1, FRYL, DFFA, PLCD4, ACACA, MAPK11, CCT8,
UBLCP1, HPRT1, FOS, YARS2, R3HDM1, HUS1, RECQL, SRR, DIS3L, GAPDH, CTNNBIP1, MRPS17, RSPRY1, MAMSTR, RHBDL3, DHX9, FOXJ2, RBM18, SEC14L2, F2RL1, GNAT2, ETFBKMT, PHKA1, C12orf57, HOXC6,
HELLS, ODC1, ACOT9, TANGO6, PLEKHG2, BMAL2, NOP2, BAZ1B, USF3, SPRY1, R3HCC1L, USP22, KDM5A, ALDH8A1, HDLBP, IPO11, CHD1, UAP1, LOC100506314, LOC100128130, ITPRID2, UTP23, FBXW11, NAP1L1, ZNF280C,
TGFBR2, PCLO, ZNF207, GAPVD1, CELF1, DYRK4, BMS1, CHCHD4, CAP1, KLHL42, SNORA23, IGF2BP3, PAK2, RPF2, TRMT2B, NFIB, ATG2B, KIAA0586, ICA1L, BCLAF1, PIANP, AKAP3, TRAPPC10, ELP1, MRPL13,
RNF145, NKAIN1, IGF2BP2, TYW2, USP11, NOM1, TPX2, TUBB3, CBX1, PYGM, SFR1, UBA1, CWC27, HACD3, ATF7IP, DDX31, BICD1, AFF4, ATN1, CLCN5, UTP14A, PWP2, OTUD5, TCP1, STAC2,
AGK, C2CD5, UTP20, PAFAH1B1, HNRNPU, SLC35D2, OLFM2, COPS7A, ZNF507, OCIAD2, MTHFD1, ATAD2, KIF20A, ATRX, AREL1, C5orf24, TCOF1, ACOT7, CACNA1G, NFIA, CNTRL, MAPKAP1, TYW1, PTMS, EIF3E,
ZMYM1, ARL4C, USP27X-DT, KLHL27, PARP16, ZNF182, JADE3, MAP3K4, TEAD4, BRD7, SF3A1, IFT57, ZW10, EFR3B, ARB2A, RPL4, RAPGEF6, RESF1, ST6GALNAC6, EFNB3, NHSL1-AS1, RNF20, ACP7, RABEPK, TTLL1,
NEK10, ACAD11, GLO1, PRXL2C, TBC1D25, FOSB, CDCA3, TTLL5, PHB2, FOXN3, EIF4G2, MDN1, FBXL5, TRAF3, PRR14L, XPA, DEPDC1, SMARCA1, SPAG5-AS1, BAIAP2L1, ECD, GUCY2C, CDV3, MND1, PSMD11,
IFT56, LAS1L, NHSL1, BCL2L2, THRAP3, CNTLN, KANSL3, SAMD15, SHCBP1, MET, RSPO1, HSPA9, STIL, ZBED11, CMTM8, ORC3, HNRNPA2B1, TTC3P1, KIF3A, ADGRA3, SIPA1L1, CTNNAL1, ADIPOR2, COPRS, LOC145694,
ZNF142, ARL2BP, AKIRIN2, H2AZ2, TUBB, OLFML2A, PHF12, TRA2A, ATG10, NSF, PHAX, HAUS6, NDUFA9, TTC12, SOX4, PRPSAP2, PRMT3, SRSF1, FGF11, UNC13A, ACER3, HNRNPR, NLN, CEP162, RAD21-AS1,
SLF1, POM121C, H2BC13, PTPN14, ATP5PF, STRAP, REP15, ODF2, NACAD, CBX6, RGS5, DCAKD, JUN, HSDL2, HPF1, HEMK2, KIRREL2, PBDC1, RBBP7, MLF2, TPI1, ARAF, SAMD14, AEBP2, SVIL,
C2CD3, BUB1, DHX57, RNF139, ARL13A, SEPTIN2, SSU72, ASAP3, EIF4G1, DNMBP, USP14, BAZ2B, C2orf42, FARSB, HACE1, GTF2H5, CCDC91, PRPS2, CACHD1, CNEP1R1, NCAPH, PLD2, NETO2, CASD1, SMC1A,
DNM1L, SH2D5, POLR3A, POGLUT3, LOC100294033, KDM3B, ZCCHC9, TRRAP, HP1BP3, GPRIN1, SLIRP-OT1, NCBP1, TTC7B, RASAL2, SENP6, MAP3K20, JADE2, SGK1, PHACTR4, MED21, CHD9, AKAP7, DDX39B, BCO2, LINC00294,
ZPR1, HECTD1, MTREX, TYW3, BNIP2, C7orf25, STX8, KCNH3, FAM91A1, SSX2IP, ASNSD1, GNG5, RBM28, EEF1AKMT2, GABARAPL1, PCNX1, NUCLEOLIN, SNW1, GPN1, HMMR, CLASP2, ZNF25, TRIP4, CHRM4, LOC100129361,
ATP6V1G2-DDX39B, METTL3, SPATS2, CDC23, PPP4R4, NRARP, DYNC1H1, ZNF300, TRPV4, DNMBP-AS1, NUP98, RPS6KB1, H2BC11, SF3A3, ATP6V1E2, NTAQ1, ZNF239, MBTPS2, NBDY, ZNF562, IFT22, DHX8, HNRNPH3, ZNF177, REV1,
KNDC1, PPFIBP1, CD44, ZNG1E, RRP1B, FOXO3B, CRAT, HEATR3, SLC2A3, LOC643072, DNA2, HIGD1B, DNAJC2, NOL10, ELOA-AS1, HTR7P1, DNAJC18, POM121, RACK1, TMA16, SEC22C, GPKOW

Low expression (658):
TGFBR1, RRBP1, MIR1248, SHARPIN, WDR97, RAD51-AS1, GPAA1, ZNF688, NNAT, SLC33A2, VPS28, ZNF430, TP53, SNX5, DDRGK1, ARR3, ADAM32, UBL4A, MIR4639, MEX3C, TOGARAM2, CELF6, ZNF133, ACTL10, ZNF706,
CFAP298, CPEB2, LHB, MIR186, GNPTG, USP30-AS1, MYLIP, HEXA-AS1, MGME1, YPEL3, MIR4746, ZNF251, SPNS1, S100A13, DGAT1, TMEM62, LOC100505951, PNKP, PDIA3, SNORD35B, BRICD5, PLIN5, CLN3, KASH5, GHDC,
RANGRF, NPIPA1, STOML1, HDDC3, C1orf54, ALDOA, SNORD37, IRAG1, SNORA5B, HERC2P2, PIH1D1, SLC9A8, CHMP2A, ZNF714, DNAJB7, PET117, CCZ1, COL4A3, GOLGA6L5P, TTLL13, LOC100506459, HEMK1, ADCK5, PDZK1, SLC52A2,
MYH7B, SCARNA17, SPSB3, A1BG, ZNF707, QARS, NPIPA3, SH3TC1, MIR4315-1, NAPA, LOC652276, ZNF175, FMN1, CDIPTOSP, MROH1, C8orf33, ZNF7, FCHSD1, SERF2, GMPPB, MIR4690, CIAO3, IFT46, EIF2AK3, SLC26A5,
ZFP30, RPS17, PYROXD2, PHKG2, ASH1L-AS1, HTRA2, SNORD20, XBP1, NARF-IT1, MLST8, RASA4CP, TRAM1, PARP3, HSP90AA4P, MIR4712, LRRCC1, PRRG2, PAXBP1-AS1, NAAA, CYP27A1, EMC7, LOC341056, SLC5A2, PLEKHF2, GNRH2,
EPS8L1, TM9SF2, TBX6, CLK3, SNORD17, OTUD6B-AS1, CDIPT, BTBD6, LOC100134822, SNORA81, PTDSS1, LOC100506486, MIR1282, SNORD34, NDUFAF3, SGK2, S100A1, ATP6AP2, SERF2-C15ORF63, SMAD4, MRPL53, VPS51, PMM2, PYCR3, MTG2,
OAZ1, RUSF1, TBC1D10B, INO80B, GGCX, TAF1L, ITGAX, ANKS3, TIGD2, RHOT2, TMEM234, CRELD1, SLC19A2, ZNF850, VTN, PARD6G-AS1, LOC407835, CRADD, ATRAID, ATP6V0C, KAT14, MTDH, LOC399491, NEU1, LMBRD1,
YIPF2, LOC100133331, CLIC2, KIRREL3, PDXDC1, RNF19A, NOL3, NAPA-AS1, LOC100506538, NFKBIL1, ZMYND12, ZNF252P-AS1, HEXA, SNORD87, MAN2C1, DENND10P1, RBCK1, SNORD97, HTATSF1P2, RPL23AP64, LENG1, DZANK1, SNORA57, TBC1D10C, SNORD59A,
TNFSF13B, RHBDL2, LINC02878, SULT1A2, LOC100287329, ERP29, GFER, MTRNR2L1, SNORD10, GALM, ATP6V0B, FBXL6, CCDC7, DTX2P1-UPK3BP1-PMS2P11, METTL26, CRYGS, AP5Z1, UPB1, ANKZF1, ZNHIT2, UQCC3, ZNF324, MIS18A, TXK, CFAP44,
MYLK4, SCART1, KMT5C, KDELR1, LASP1NB, GUK1, MTND2P28, SNORD33, ASAH1, ZNF34, SLC15A2, TRIM38, NPIPB5, MXD1, C3orf18, CYC1, MTLN, LRRC14, FRK, TXNDC11, GYS1, WASH7P, MATCAP1, LOC124685, PAXBP1,
SLC26A6, NAPRT, SLC1A5, MTRNR2L8, FEM1B, SPATA25, SNORD32A, SCAND2P, ARL6IP5, HERC2P9, SNORA4, S100A14, LINC00482, SNORD46, C8orf82, SLX1A-SULT1A3, WASH3P, PRSS36, SNORA55, RASGRF1, TMEM208, EMILIN3, ADIRF-AS1, WHR1, OSBPL7,
CATSPER2, HAGHL, OCLM, LYSMD1, MAP2K6, FTL, NFE2, STARD4, PPP1R12C, PDE4D, SCAMP2, FLT3LG, ZFTRAF1, TMEM87A, ACOT8, PABPC3, SMIM22, ANKRD10, CCDC51, BLCAP, CCDC61, EIF2B5, SELENOS, LTBR, AIFM2,
GFPT1, WDR24, PIGT, E4F1, NUBP2, NAT1, SLC33A1, NPRL2, MED25, MBNL3, LBX2, OSTC, DEF6, PPP4C, GFOD1, PABPC1, SNORD94, BTG1, ENTPD3, RAPSN, STAT6, RGS14, LINC01588, C20orf144, USP39,
RNF181, ADAM15, ZC3H10, TIGD5, HSP90B3P, PIGO, TMEM143, NCF2, CCDC142, ZNF500, TMEM223, RASSF1, FAM47E, UBALD1, ZC3H3, TOM1, SERP1, SNORD63, SCARNA15, STK17B, DYDC2, LRRC24, MST1, HECA, STON2,
EEF1D, M1AP, MIR671, LOC100288778, SMARCA4, RPSA2, LOC100134368, SNORA72, DAGLB, ANTKMT, DEXI, FBXW9, PTK6, BTBD18, SNORA63, RELL2, KRTCAP2, SNORD56, METTL22, KANK1, RPN1, CREG1, EDC3, MRPS34, MPC1,
OS9, LRRC8D, SNORA20, COMMD5, GJA9, ABHD16B, ALG1L2, TMEM192, STX17-AS1, PGP, SNRPGP15, LOC100287497, NUDT4, NAXD, SNORA51, NAA60, ANKRD10-IT1, CLCN7, MCEE, CIDEB, IL17RB, NAGPA, MTMR10, GAB2, KLHL31,
NRG4, TSPAN12, PUSL1, SNORA6, MIR3652, CHKB, ZNF738, ENGASE, MARCHF9, PFKM, PISD, ATOSA, RPN2, DSTN, HIRIP3, C16orf86, ZNF513, PPP1R27, UBL3, RRN3P3, ACAP3, INO80B-WBP1, ARFGAP1, UFSP1, MOCS3,
IMP3, ADHFE1, LOC100506746, PDXDC2P, LOC100130357, ERVK13-1, SRP14, PDLIM5, MAPK8IP3, ADAM10, GALT, LINC00933, IDH3B, ZBTB45, UBE2D3, DGCR6, PPM1K, RPRD1A, LOXL3, AURKAP1, LOC645405, SNORA10, ATP6AP1, AZIN1, NECTIN4,
RPUSD1, SNORD110, RABEP2, ACP5, GALR2, JMJD8, S100A5, INO80E, RAB40C, FRRS1, ALG5, NTHL1, MIR570HG, IL17RE, GFUS, PARP6, CGREF1, EMC4, HEXIM2, ZFAND1, C1QTNF3, NAGS, SAMD9, TMEM59, C2orf68,
NOSIP, SH2D2A, OXLD1, ZNF696, POLR2K, GCOM1, ETV3L, GPR68, LOC729603, HOOK2, ZNF444, TPRA1, CYB5R1, CCDC146, EIF3J-DT, TBC1D24, TELO2, JMJD7, B2M, TREX1, C15orf40, NDUFA3, LOC653739, LYSMD4, ASB7,
APH1A, MIR4517, LRPAP1, SLC7A5P2, ZNF213, EME2, AKR1C3, PIGQ, AMDHD2, SARAF, JTB, LCMT2, GLMP, HSF1, FBXO25, TKT, ZNF619, ARFRP1, THEM6, MOGS, FAM13A-AS1, ZFAND2B, PARP10, MIAT, ELMOD3,
LOC100133039, CCZ1B, LOC100132356, MROH8, RDH13, C8orf44, LAGE3P1, LAMP1, ZNF517, DXO, USE1, GABPB1-AS1, AUP1, DPP7, LOC100506458, CCNDBP1, TMED3, COX6A1, LBX2-AS1, STAT5A, POLR2M, SMG1P1, DRC8, CENATAC, ACP4,
PAN3-AS1, VPS33B, SEMA4A, TASP1, PDPK1, PSMD6-AS2, SMARCA2, PEX2, NEIL1, TPM3P9, PPP1R16A, PCED1A, CHD7, FA2H, LMAN2, SYNJ1, TMEM186, KIF13B, STUB1, TMED2, SEC23B, CATSPERQ, BCAP31, TFAP2C, MAF1,
MMAB, LOC100505564, FKBP1A-SDCBP2, MAN2A2, ZNF681, TUBA4A, CEMP1, VEPH1, AMPD3, CCDC9, TONSL, ASB13, PTCD3, MST1P2, MAPK3, NOS1AP, ARAP3, TSNARE1, ARHGEF19, MRPL46, ABHD16A, SERINC4, SLC25A32, RYR1, MCCC1,
SNORA52, MIR106B, MTAP, FAN1, ATP6V1H, SPHK2, PBLD, LYN, SNORD95, CARD6, MIR25, ALDH3B2, RPL19P12, DNAJC3, SUCLG1, ACSL5, RFTN2, PUF60, UBOX5, MIR4749, SLC16A4, CLEC16A, CYSRT1, NPIPA2, ITM2B,
MIR1914, MT-ATP6, RPL8, ZNF764, MAN2B1, SNORD12C, ADGRF3, RPL23AP7, STARD5, NFKBIZ, ERGIC3, FKBP11, GBP2, LOC645513, SNORD57, MIRLET7D, ZNF598, LOC100506248, MYL6B, GLRX, NUDT4B, GPR108, TMCO1, MICA, MSLN,
GTPBP2, PGAP6, CLVS1, LOC440434, ELF1, LOC729162, FAM47E-STBD1, YOD1

Gene set: KP4
A immortal human cell line cell that has the characteristics: Pancreatic ductal cell carcinoma. Mother cell line of KP4-1, -2, and -3. (Cell Line Ontology, CLO_0050109)
